Organism: Homo sapiens
Source: GTRD 20.06 (part 3 of 3)
Method: at least one ChIP-seq meta-cluster of the factor in the promoter, -1000 to +100 bp from the transcription start site

Bound genes, continued:
GGCX, ZNF18, TEFM, ENSG00000250362, CCDC43, PSMF1, ITGB3BP, SORBS2, RAP1GDS1, PUS10, GNG12-AS1, EIF4G1, CDK8, HLA-DMA, FOCAD, BLTP3B-DT, PPIL3, CYB5D2, BET1L, ENSG00000197182, TRAF7, Metazoa_SRP, CHCHD1, NCOA1, SNORA65,
DNAAF19, MINDY2, ITM2C, TYW3, PGGT1B, CCDC112, GSTCD, AC078846.1, TRIP11, TMEM256, NF2, RANBP6, ENSG00000254363, RPL13A, ENSG00000259349, PHIP, AC087749.2, CAPZA1, CSRNP2, CACUL1, LMAN2, PASK, CLYBL, GART, SNX14,
AF131216.4, ENSG00000254552, DPF1, TSC1, SOX6, DALRD3, ENSG00000236773, GUCY1A2, SNX2, GPX1, CD2BP2, PCNP, SERP1, CTDNEP1, GPALPP1, ANAPC5, SAXO6, DMAP1, MTF2, ZNF436-AS1, THAP7-AS1, GCOM1, ZFAT, AC002310.4, ZNF41,
U2AF1L4, LOC124903667, MARK2, APPBP2, EIF5, ZNF605, GADD45B, TMEM203, TIMM13, AUNIP, WIPF1, SP3, CDK2AP2, LOC100287808, PFDN6, GTF3C2, ZBTB38, AKAP8, ALDH1L1, BTBD1, MAP4K3-DT, DDX55, PLA2G4C, UBXN2A, BRD8,
ERCC1, SUGT1P3, AC009403.2, ZNF561, GDPD5, ENSG00000111780, ENSG00000258924, RPN2, MTERF4, RAB11FIP4, TERF1, KCNJ5-AS1, TACC1, TAF6, TAX1BP3, RAB2B, CHD8, FAIM, WAPL, ZC3HAV1L, ENSG00000254427, RPL18A, AP001160.3, EEF1AKMT2, NSRP1,
MTCP1, MIR933, RPS16, USP7, NOL7, TBCB, ENSG00000272677, RPS6KA1, PSMG1, CD164, UBE2D2, GFER, ENSG00000256646, KRT7, EXOSC4, AC006213.2, SRRD, XBP1, TMEM217, WNK1, ENSG00000196741, TUBD1, DRAP1, DNAJC14, ZNF565,
RNU12, SLC6A13, TRAPPC2L, PANK2, ANKRD23, NELFA, CYC1, LINC02166, FBXO4, AC067930.1, COPS8-DT, CENPO, SNORD58B, CHD2, LOC100996437, C1QA, HNRNPA1, ENSG00000258674, ENSG00000260992, CENPBD1P, AC133550.3, CRNKL1, EIF2D, ENSG00000260729, TUBA4B,
PIGS, POU2F1, SLIRP, SYCE2, AC084365.1, MRPL35, FAM86EP, GRWD1, DPH2, SCARB1, FBXO15, POLE3, ABCE1, RWDD3-DT, NACC1, LINC02212, SP140, TMEM216, ENSG00000242531, CERS2, CERT1, UQCRB, COX10, OGFOD2, VPS45,
BCL2L13, MED18, HNRNPA3, NRAS, PDSS2, ZNF230-DT, ENSG00000267059, RNF166, ST8SIA1, AP003068.3, TIMM9, SCML2, PTPN11, B9D2, ELMOD3, ENSG00000168852, WAPL-DT, ENSG00000255121, MKLN1, EP300, FASTKD1, TOGARAM1, SPOP, EIF3F, SIL1,
RTN3, AKAP9, AL627171.1, MARK4, NR2C2, AC015795.1, PGLS, DDR2, ENSG00000167807, ARHGEF10L, SRRT, TAX1BP1, HIBADH, ENSG00000260493, DNTTIP2, SPATA20, PRKAB2, PHB2, SAP130, ATP5PF, UBA52, KBTBD11-OT1, TMEM160, EPIC1, DDX50,
PXDN, RPL34, RPS6KB2, MMUT, FKBP1A, ENSG00000256591, ZNF614, DGUOK, RPL23AP5, ESD, GMEB2, ZSWIM6, ZCCHC8, SEPTIN2, GALNS, ZHX1-C8orf76, IPO5, PSMC3, ZC2HC1C, ENSG00000227014, INTS12, NEK9, NAXD, TRMT10C, SPC24,
MYG1, YWHAZ, NHERF2, SON, NCAM1-AS2, LARGE2, SERBP1, IMPG1, ZNF749, ALG9, MON1A, RPL41, IDH3G, CCT6P1, DEAF1, LOC100507053, AC008622.2, CDK5RAP2, AL109811.4, IPO4, WDR6, DMAC2, LBX1-AS1, WARS2-AS1, Z94721.1,
STAMBP, TMX2, AC135050.5, EIF1AD, TMEM174, SNX17, PEX26, PTRH2, AIMP1, CUTALP, AC015912.3, POLR3E, IPO11, AP3D1, PAK1IP1, UFL1, PRKRIP1, ZBTB22, ENSG00000278334, PGM2L1, ADNP2, HTRA1, LRRC49, AL157888.1, RAD9B,
RRS1, RPS13, AC003982.1, ZMPSTE24, TRIQK, MESD, MAP3K4, PNPLA2, MTFMT, ZNF318, ENSG00000245059, AURKAIP1, HIRIP3, PELATON, PKIB, TMEM134, EXTL3-AS1, ATG14, SINHCAF, WTAP, TMX2-CTNND1, RNF213, RPS29, ZNF383, ELAC2,
DYRK4, CC2D1A, RBM4, PSPH, UBAP1, ALG3, CDKN2C, ENSG00000278922, USP8, H2BC6, ENSG00000279758, DTX4, STK40, IREB2, ENSG00000267422, TNPO1, SNHG12, CCDC142, FARSA, DCAF1, POGLUT1, NGLY1, CCDC28A-AS1, ATP13A2, MED21,
ENSG00000264772, ERC1, CAND1, MOB3A, ENSG00000278952, COX19, NUDT3, SIRT7, REPS1, KAT2B, CDK5RAP1, AC015849.2, PPAN-P2RY11, ENSG00000228801, MYLIP, PIN1-DT, ENSG00000229360, GRPEL2, ZNF547, INTS4, ENSG00000225981, SETD5, CLK1, HNRNPU, COX7B,
CBLL1-AS1, ARHGAP1, DRG2, MLST8, MAP3K7CL, TET2, ATP5F1A, RPS23, POLR2J4, NOP53, TOR1AIP1, SASS6, WDR87, SPSB3, LPXN, PRR14, KAT6A, AKIRIN1, CALM1, PEDS1, ALG1, FBXO45, INSIG2, RITA1, NDUFAF6,
ALDH5A1, IRS2, ENSG00000260735, EIF2B2, POLR3F, COG3, BKGD, THBS4, PPA1, TMEM179B, ABR, DNAJC4, ZNF414, STXBP2, FGF14-AS2, MON2, ZMYM5, HOXB6, ENSG00000246250, GPATCH2, ASF1A, TAB2, MVB12A, IP6K1, ZNF234,
BASP1, ADPRS, ELP3, DRC9, CDHR3, ANO8, AC007250.1, NOL8, PATZ1, COA1, AC079305.3, GDPD4, EFL1, ACTR8, PRR3, PEX19, NAPB, STMN1, WDR12, PFAS, DEGS1, FAM20B, NIPBL, IFT80, IMPACT,
ACTR2, ENSG00000265008, TAF2, RBM26-AS1, ELP6, LEKR1, HMGCR, CCT8, SND1, MASTL, ENSG00000275198, C21orf58, ENSG00000276089, UTP20, EIF4G2, ENSG00000263307, GDF5, CHD1, KDM5A, CUEDC2, NRBP2, GTF2I, NUDT16, MIR887, GPATCH2L,
CDC42BPA, CABLES2, ADAM9, PRDM11, HMG20B, RPL7A, ANKRD54, PDSS1, ZNF384, SMC1B, MTMR3, TUBA1C, RAB28, TCP11L1, DIABLO, PKD2L2, FLOT2, TSNAXIP1, SLC52A2, LINC01451, KHSRPP1, ARL16, RIC1, OXA1L, DYNC1LI1,
CTSZ, RPF1, ATP5F1C, ENSG00000261202, C14orf119, MTO1, SCAPER, PSMA3-AS1, NDUFS2, LINC02609, MORC3, PYGO2, UBR3, MCM7, PABPN1, RFX2, RNA5SP180, NRTN, RRP9, NBEA, SNORA14B, SLC38A1, FAM32A, PPP1R26-AS1, YWHAB,
PFKL, ALG2, ENSG00000261459, TBCA, ZNF331, PPM1F, POM121, DMAC2L, IFI27L1, AC108673.2, FBXL5, ZNF668, MIS12, PEPD, INTS1, MAD1L1, MCMBP, SMU1, RPL19, MACROH2A1, MDM4, ZNF226, ATXN7L2, TMEM11-DT, TMEM70,
CENATAC, MRPL53, YTHDF1, LIMD1, PEBP4, ZNF704, CEP76, MBD2, TMEM135, AC093503.1, PPP4C, ARCN1, PCCB, MRPS35, SRCAP, DSE, NUDT5, NDUFC2-KCTD14, PPP3CC, IK, CDK9, SEC23IP, TRAPPC6A, ENSG00000236352, WDR90,
ALOX15, IST1, ARMC10, MIR4515, FAHD1, SNHG20, PSMC2, PIAS3, COQ10B, DYNC1LI2, EXOSC2, AC091133.3, DNTTIP1, RCHY1, IQGAP1, PPP1R12A-AS1, FAT1, CLNS1A, ING3, LINC01547, ZNF175, ENSG00000248925, CRK, RFFL, XRCC5,
DNM1L, NDUFS7, EMC7, SETMAR, CAMK2N1, ENSG00000282836, REV3L, MYSM1, CPSF4, UBA6-DT, CCDC18, B3GNT2, AL691403.2, CDIPTOSP, ENSG00000257221, ERI2, MAP7-AS1, GOLGA3, HIPK2, MRM1, SMARCC2, AC084125.1, BCL2L2-PABPN1, SNORA16A, SLC5A6,
RARA, ZNF84-DT, MRPL10, RPL26, ASB7, MOCS3, USP25, ENSG00000260927, PANK4, UGGT1, ENSG00000272679, KHDC4, SLC25A26, THOC3, CHGB, PER1, BAZ2B-AS1, POLD2, RRM1, CDNF, YIPF2, UIMC1, WASL-DT, FBXO44, ST7-OT4,
PTAR1, ERICH1, NSFL1C, FHIP1B, WDR43, BTN2A1, GAS2, TPD52L2, NOM1, IMP4, WDR4, UQCRH, LARP4B, PGLS-DT, MORF4L1, VPS25, SPAG7, NDUFA11, SLC11A2, WDR46, FYCO1, FIMP1, ARFGEF2, NDRG2, UBR4,
PAPSS1, TMEM237, YTHDC1, BBS4, ZNF444, SQSTM1, RNU6ATAC, ZNF329, ENSG00000258957, SPC25, BSN, ZNF521, FSAF1, LINC02985, CASD1, UBAP2, METAP2, BTBD7, TXN2, MTHFSD, CMC4, BTBD6, AC064836.3, ZC3H7A, RBM15B,
ATRX, RFC2, LRCH3, SPTLC1, ENSG00000258539, XKR6, ZNF75A, IFT74, LINC01762, TMEM128, MIR3912, AGBL2, JMY, ANKRD34A, SPG11, SLC12A7, ANP32A, FANCM, MYORG, FASTK, SLC25A16, GPD2, ZKSCAN7, ENSG00000273154, ICMT-DT,
DEPDC1, TMEM234, C1orf53, DTL, ENSG00000272980, BRWD1, ARSI, RNF214, CDKN2D, GSTO2, FAM227B, MED16, NKAPD1, DOT1L, NAT10, ANO10, RRS1-DT, DOC2A, SYPL1, FXR1, ALG10, ST20-MTHFS, UBTD1, ADH5, ENSG00000224086,
BMP7, AC008750.5, ENSG00000279879, MSL3, CSRP1-AS1, RPL19P11, WDR73, CD63-AS1, ENSG00000267740, NDUFS8, SMIM30, MIR5091, RDX, RPS3, SLC25A5-AS1, DYNC2I1, RNASET2, SNORD60, UFC1, PTPRM, HUS1, DCTN6, EXOSC5, PPP4R3B, TOMM7,
LOC101928924, GPN1, STIP1, ENSG00000269038, TPI1P2, DYNLT2, CEP112, ZNF212, FOXN3, NDUFA5, SNX1, HSD17B4, UBE3B, ENSG00000228782, MKS1, ZNF713, NCSTN, TAF8, ENSG00000226864, UBE2W, DDX5, PCMTD1, MIR4258, INO80, PTPRA,
SLF2, RPUSD4, ATP5PD, MED4, ENSG00000273106, SART3, P2RX4, PCED1A, EHD3, LINC00933, ELOC, SPAST, CDC25A, IBA57, NTHL1, GRIPAP1, VAMP8, LINC02482, EIF3J-DT, PCBP2, GMEB1, BX284668.6, ENSG00000277782, NDC80, MED30,
ALDH6A1, SLC33A2, GET4, CDCA7L, FAM66C, USP19, MRPL20, GINM1, CRYBA2, CENPQ, PTCH1, ZNF358, GUSB, MIR4727, DNAH7, CHIC1, ILF3-DT, HNRNPLL, ZBED5-AS1, AP5M1, COG5, INPP5A, LRRC59, CCDC86, C1orf174,
DLG1-AS1, KCNMA1, SNX13, TIMM29, RANBP17, LRRC40, KIFAP3, SLC4A1AP, FANCL, LRRC8B, SEC23A, EYA3, ZNF146, CCT5, SAE1, ENSG00000272524, NUDT1, TWNK, TTC38, ENSG00000231770, HMGN1, C19orf48P, KCNIP2, POLA2, ENSG00000267001,
CDT1, APBB1, TRMT1, AP000894.4, OR2AM1P, AC022098.4, AIP, ZNF556, HSPA14, MTHFD1L, MAP1A, RPL18, ERI1, KCNQ2, RBM12B, ENSG00000283189, CTSA, ENSG00000279799, ZNF747-DT, QSOX2, AL390066.1, SLC25A53, ENSG00000214145, RAD17, CCT6P3,
RHOBTB1, CENPK, SNHG17, SGMS1, SEC24C, MCM8-AS1, LRBA, SMARCD2, SLC25A12, SMIM15, PTPN4, MR1, L2HGDH, ATRAID, WDR83OS, USF1, ADIG, CFAP61, GPR155, ATAD2, CDC123, TRIM24, UQCC2, CFAP119, AUP1,
TMEM39A, CAND2, HAX1, HERC3, KLHL13, ENSG00000233723, COX20, TM7SF3, TXNDC5, TIAL1, RHOF, USP47, AC002310.2, PGD, FAM117A, USP37, FBXL6, PNPLA6, RNF4, WBP1, FAM47E, CRACD, UFD1-AS1, MSANTD2, HSPA4L,
GIT2, STAG3L4, GTPBP4, MGME1, SPRYD7, CENPC, ENSG00000265818, PARVB, LRP2BP, BRMS1, MISO1, TSN, MIR3190, ANKRD39, MRPL44, PDE4D-AS1, ENSG00000261067, DDX39B, CHD6, ATP8B2, PARN, AC087289.2, COQ4, LSM14B, TIGD7,
RPL27A, ABHD10, MAZ, LMBRD1, STAU2, JMJD1C, AL356310.1, DHX15, ENSG00000282840, ENSG00000229273, BABAM2, COX16, ENSG00000234076, MILIP, TAF9, CTH, CDC42EP4, ENSG00000176222, CDIN1, ZNF688, TSSC4, ATF6-DT, MICU2, ENSG00000283156, FBXO38,
LOC124902769, CCNC, RNF169, SNHG31, BICD1, MOB4, UQCRC1, FAM216A, SYT14, PJA2, CCNA2, RBBP6, THBS3, SIX4, ENSG00000251396, RNF2, RUSF1-DT, SMIM13, AHCY, PMPCB, PEX3, ZNF793-AS1, MEN1, MCCC1, RNF114,
STAT6, PAAF1, PARP14, OARD1, MKRN2, TRPC4AP, RIT1, THBS4-AS1, AC004895.1, YY1AP1, PRPF40A, ZDHHC20, MAIP1, PSMC6, SELENOF, ULK4, ABCB8, CHMP4B, ENTPD1-AS1, MRPS23, SCFD2, CASC2, NKAPL, HLA-A, ZC3H12A,
KIAA1328, SLC45A2, FADD, MRPL19, TEX2, PEDS1-UBE2V1, TMEM242, LRPPRC, MAPK1IP1L, RALGAPA2, TVP23B, PSME3, ZNF224, ZRANB3, ENSG00000254779, SMG1P5, PIGM, ENSG00000218226, PRPF4, BRIX1, ENSG00000272525, TIMM17A, EID2B, KCNC1, ENSG00000251131,
AC004803.1, RUNDC1, HNRNPA2B1, ENSG00000249996, DDX39B-AS1, SNRNP35, MAU2, EIF1B, PTPN23, AASDH, ZNF205, HNRNPUL1, POLRMT, FGF14-IT1, FLJ30679, FTX, TMEM69, CDC42SE1, RAB43, TVP23C, PHF12, TP53RK, C22orf46P, ARK2N, SNORD25,
ACBD5, MED28, WBP11, NEK10, CKLF, PTGES2-DT, EIF3K, PSMB7, PTENP1, ENOSF1, MOSPD3, RMDN3, TMED1, ZNF337, KIF20A, CCNK, ZNF655, HYPK, AHSA2P, SLX9, TCF24, EEF1B2, RPS11, EPN2, RPL13,
DNAJC17, SNX3, AC134043.2, CNOT2, H2AC6, MPZL3, ABHD16A, F8, CWC25, TMEM131, EIF3D, THUMPD3-AS1, DNPH1, FTSJ3, RRN3, AL589765.4, FBXL19, RNU6-841P, SREK1, ZDBF2, MINDY4, ADD3, FLII, PSMA1, TNFRSF10C,
TOR1A, LRWD1, ZNF292, ENSG00000261029, MRPS7, FANCD2, LIN9, AGFG1, STMN3, DVL3, SEPTIN7-DT, XPR1, TARDBP, ENSG00000274396, RIOK3, ENSG00000176700, SH3YL1, PSMD11, SMAP2, ENSG00000270316, PHF2, KIAA0319L, ARMC8, TMED10, ENSG00000258655,
TRIM41, ENSG00000259943, TMEM115, WDFY1, L3MBTL3, MED6, MTMR10, ERGIC2, ATP23, FECH, NAV2-AS3, NADK, CWC22, CDC73, NPLOC4, ENSG00000280717, ENSG00000279901, NOTCH2, C19orf44, MAPKAPK5, ACTN4, MRPL30, ENSG00000120341, GOPC, ZNF577,
HDAC5, CWF19L2, FAM234B, CLPTM1, JARID2, AC008897.2, MAK16, EIF3B, ELOCP18, POLG2, GNA13, TRIAP1, SLC25A11, RPL22, CTDSPL2, ZDHHC6, C1RL-AS1, PRKCZ, UBFD1, CARD8, RMI1, HNRNPD, PTPN23-DT, MYNN, GGA1,
HEXA, MAHAC, BPTF, GEMIN4, TRIM52, AL360270.3, PRIM1, AKAP8L, MLXIPL, NUP50-DT, POP5, TTLL1, UNC45A, LOC100506235, ORMDL2, POLR1C, HAUS2, NACA, GTF3C4, SNAPIN, DCP1A, MRFAP1L2, RPL12, LINC00355, ZNF740,
TRIR, SENP7, POLR2I, HOMER1, INPP5J, LAMTOR5, PIGT, AC004156.1, RHOG, FBXL12, KLHDC10, ATG4D, TEX9, CNTD1, TRMT10A, LANCL2, AC051619.8, GGA3, RPAP1, CETN3-AS1, ZNF625, ENTREP3, ACLY, ATL2, PLPP1,
ENSG00000246982, YAE1-DT, MARCHF6, MYO5C, BAHCC1, FAM169A, BTF3, E2F6, ZNF566, THTPA, WDR18, THOC1, SLC35A1, KRT8P12, VAPA, DHX36, GEMIN7, AC114271.1, MYL6, COPS8, ZNF268, IKZF2, NOL10, ACAD11, TFB1M,
AC090607.5, NISCH, ISCA2, UQCR10, SEC22A, POLR3D, ENSG00000253917, NR2F2, ENSG00000237054, MTMR9, ALKBH4, HMBOX1, RBMXL1, ABCA4, INSYN2B, MTX2, ABCB7, ADORA1, ZNF432, NUDT21, SOX8, ZNF787, ENSG00000271119, C19orf53, ARPIN,
ZNF267, ALKBH5, UBE2M, CREG1, MLLT6, ENSG00000223935, RRP1B, HECTD2, HEXB, SMIM36, RPS27, PIGO, NEURL4, H4C16, TRIM14, ST3GAL2, RPRD2, SLX4IP, AC008413.2, AC092117.1, SLC71A1, CACNG8, GTPBP8, SPCS2, USP34,
CLK2, ZNF785, NBPF1, EXTL3, CSDE1, IPPK, AC008572.1, AC134772.1, KIF20B, EMSY, XPO1, ABCD3, TBXAS1, UBXN7, TTC36-AS1, ENSG00000259522, CCNI, SLC39A9, HNRNPDL, ENSG00000249141, POLR2D, AC091271.1, LINC03014, CYB5R5, TXLNB,
DLG5, SDHAF4, TLK1, AANAT, EIF3E, LOC124900275, ENSG00000238123, RPL30, WWC3, NDUFS6, SNORD43, TNRC6A, TERF2, WDR45B, FAM234A, RARS2, ENSG00000251508, CUL4B, TNNT2, NME1, CBLB, NDUFB3, RN7SKP175, AL359551.1, CTNNBL1,
MFN2, GTF2E1, LRCH4, MANBAL, RPN1, RHBDD2, C8orf33, TTC27, BCOR, HNRNPK, ZNF71, TVP23C-CDRT4, XNDC1N, SELENOOLP, COA4, RAD21, NAA60, ATP6V1A, SUCLA2, MAP4, SNORD28, MRFAP1, PGAP3, UCKL1, ZCCHC10,
ENSG00000270177, RPP30, CTDP1, PPP1R12B, UNG, CCDC159, H3C7, BRD1, SLC1A5, ACOT7, TTLL11, USP11, SURF2, ENSG00000236200, FTSJ1, TAF10, CEP120, ATP2A1, ENGASE, ATP2B4, LOC101929536, SNRK, TADA2B, SLC25A35, PPP1CA,
ZNF586, EHBP1, RPS14, CCNL1, PAEP, CUX1, SETDB2, PDE2A, MANF, GSK3B-DT, PVT1, PCSK1N, ENSG00000263627, TOMM40L, AIDA, CFAP20, POP4, SOD2, AP003419.2, GPATCH8, PHF20L1, UQCRB-AS1, ZNF599, LOC107985532, KRABD4,
MIR548AL, CLPB, ENSG00000237753, ATP6V0E2, ZNF174, ORC6, MPHOSPH6, WDR13, TAF5L, NUMA1-AS1, DESI2, ENSG00000115239, ATP6AP1, PLEKHM3, LINC01944, ZNF764, KANSL1-AS1, ELP2, WDR33, KLHL36, AL031848.2, SLC7A7, ERI3, TBC1D31, HSP90AA1,
LMBR1L, CELF1, NUDT9, PDF, SNHG5, PRLR, AC129492.2, HMGCLL1, NGDN, RNA5SP393, ENSG00000233797, POGK, LUC7L2, ENSG00000274430, MRPL1, SHC4, RBM28, FMNL1, AL732314.6, RRP12, AL136301.1, RFX1, RPS6KB1, GTF3C6, ADAP2,
TGIF1, ENSG00000250309, ENSG00000229388, DHX9, MRPS28, Z93930.2, DKFZP434A062, ROMO1, MRPS10, NDUFA6, ANKRD37, SUV39H2, HOXB5, SLC9A6, ENSG00000251405, PCSK7, DNAJC11, DNAJA2, FLNC-AS1, AKAP17A, DRC8, ENSG00000234062, RPL27, ANO6, RORA,
COMMD9, TACO1, PRR7, PSMG2, KIDINS220, EML2, ASH1L, ZWINT, PSMD9, GOLPH3, AC004825.2, BRCA1, SAPCD2, LOC124905067, NUP188, ZNF503-AS2, KLHL21, TBPL1, FAM204A, PLEKHA5, MIGA1, UPK3B, NIT1, EIF4A1, AC092535.4,
CCT7, DPYSL2, LUC7L, TMEM222, ENSG00000249650, ATXN7L1, VPS50, LAMC3, TK2, NCK1, TAPT1-AS1, CPD, ETFB, ENSG00000261431, MAP7D3, NFATC2IP, HOOK2, JPT2, CTIF, DDX49, MSANTD2-AS1, SLC39A6, CRIP1, CCDC157, PRELID1,
LIN7C, PPP1R3G, ZNF341-AS1, ITCH, DHX30, ECI2, RNASEH1, ECT2, ENSG00000253618, MEX3C, DDX6, NDUFB7, PIGK, DARS2, FAM47E-STBD1, ZMYM4, OS9, ANKRD17, PFN2, GATB, ADAMTS16, ENSG00000272647, FAM187A, RBM39, STRN4,
PPFIBP1, CBX4, SZT2, MIRLET7I, TMEM94, ZNF180, SHCBP1, GARIN5A, EEF1A1, ING4, DAXX, PPP2R5A, USP24, TP53, RNU6-363P, THAP1, PWP1, TMEM258, MRPL55, SNORD50B, SELENOH, ENSG00000215447, ENSG00000250299, RNF217, TRABD,
SP1, GPR176, RPL23A, HIPK1-AS1, SEC62, VPS37A, ENSG00000255568, BUD31, ZFYVE28, MRPL58, TADA1, UBA5, NAA25, DTX3, OIP5, PPARGC1B, ENPP3, OGG1, SPOUT1, KNL1, PICK1, NCBP2AS2, ENSG00000269514, SUPT5H, CCDC186,
REXO5, CKS1B, ANKS3, NOP9, AC108142.1, APBB3, MOB1A, C1orf56, HIF1AN, ENSG00000213888, DUS3L, NDUFB10, HIPK3, ENSG00000272086, ENSG00000269145, PSMA2, MRPS18A, CDAN1, TFCP2, NFE2L1-DT, SNRNP40, PSMD1, SF3B1, PPP1R14B, ATF7IP,
TRAPPC13, ZNF417, RTL6, ARID1B, SGCB, MZT2A, AARSD1, AC074286.1, ZNF624, MIR99AHG, ENSG00000279257, SEC13, MTA1-DT, FKBP3, TMEM205, CELSR3, TUFM, ALYREF, NUP210, ENSG00000226853, HTRA2, SCO2, PRDM10-DT, MAPKAPK5-AS1, HOTAIRM1,
MAP4K4, AC010468.2, THAP4, LINC00898, POLR2H, ALG13, TTC39A, USP4, NUP85, MKLN1-AS, ENSG00000232508, CHTF8, ZDHHC16, MAGOHB, ZBTB4, NXT2, BMAL2, TRMT44, MLLT10, BRPF1, AC004771.3, SPATA33, TRIOBP, U2AF2, METTL6,
SDHAF3, HS2ST1, DEPTOR, C9orf43, SLF1, UPF3B, KLHDC1, MED9, AC023509.3, ARHGAP5, AC087388.1, LOC400622, FMN1, IMPDH1, ENSG00000279988, RAD23A, ACVR2B, ACTMAP, PAPOLG, ENSG00000255507, SZT2-AS1, DCAF15, AMD1, HOXA6, HSD17B3,
ENSG00000271714, MGST2, ENSG00000255339, COSMOC, PTOV1, ATXN2, SBF2, TIMP1, ARID1A, HNRNPC, UCHL3, EPM2A-DT, ZWILCH, OMA1, CCDC80, MED25, RNASEK-C17orf49, CSNK2A1, HNRNPUL2, GNAL, CKLF-CMTM1, MRM2, EIF2B1, VAMP2, PRDX5,
ERMARD, RAB30, VPS41, PPP4R3A, MCM2, ZRANB2-DT, FRA10AC1, SIK3, ASXL2, SPESP1, CLCN7, ANGEL2, OGFOD1, HELZ, HGS, RPL24, POLR1F, RPSAP31, AC103952.1, EARS2, CIAPIN1, SSU72, EIF2AK3-DT, SHPK, RRP36,
SLC20A1, PPP1CC, NUP42, ENSG00000273654, NR2E1, ANKRD10, L3MBTL1, STRADB, HSF2BP, EXOC4, AP4M1, SFR1, CLTA, RBM15-AS1, ENSG00000236269, ENSG00000260778, PPFIA4, LETM1, RNF220, SIRAL1, ASAP3, SNRNP27, AC016257.1, R3HCC1L, CPSF1,
SCLY, DERA, RANBP3-DT, LRSAM1, BOLA3-DT, MRPL50, WFDC3, BRSK2, MSH2, KNTC1, TMT1A, ZNF25-DT, EMSY-DT, RCE1, GUSBP11, RN7SKP114, RNF31, KRAS, PSMD5, HMMR, IDH1, SF3B6, ELP4, ADCK2, STARD10,
LRRC36, VPS8, DUSP6, SHF, POLDIP2, NME9, VPS53, SSRP1, ENSG00000245958, MIR4767, SHISAL2B, ZNF574, ZNF277, AC007249.1, KCTD21-AS1, WDHD1, WDR20, DMWD, ATP8A1, MIR548AC, ATP6V1G2, ATP5PO, BICDL1, ICAM4-AS1, TRIM37,
ENSG00000275294, MCM4, HP1BP3, PHC3, IMMP1L, SLC30A5, GPBP1L1, AMMECR1L, AC027343.1, DIAPH1, CFAP92, TRIO, SNORD54, AP1G1, PHF23, DDX19A, ZDHHC12, RAB30-DT, TACC3, WASL, ENSG00000256155, NOP58, SNHG1, E4F1, SRP9,
RAB21, NFX1, EMC2, FNIP2, BEGAIN, BAD, WDR70, ALDH3A2, ZNF689, BRAF, DNAJC7, LINC02846, ZFC3H1, NHLRC2, RPSA, MARCHF9, TOPBP1, FBXL18, SRSF6, CENPP, TDP2, RIBC2, ZBTB40, FBXO43, AK9,
SLC10A7, PRR16, DCTN4, BCL2L2, POLR1A, BRD4, ZNF606, PCGF3-AS1, ORC3, ENSG00000224505, ZNF408, UBAC2-AS1, ATP2A1-AS1, MRPL13, NIPAL4, EIF2B4, NME1-NME2, DCAKD, COG4, TMEM259, B9D1, AL158152.2, DCTN2, MAPK15, UBE2O,
NCBP1, ABT1, AC016027.1, TMEM101, SCAF8, AL139288.1, ZNF254, NUP37, HCFC1, STX10, PCM1, AP000769.2, SEPTIN11, TMEM183A, SULT1A1, LRRFIP2, NEK11, BLOC1S3, RNF19B, ENSG00000256206, SYBU, ATF2, ADSS1, SVBP, MDC1,
MAEA, PLEKHF2, CALHM5, C6orf52, MORC2, CNNM2, PRANCR, PBLD, HINT2, ENSG00000224671, PRKCZ-DT, TNRC6B, FHIT, POLG, MIER3, AL359878.1, ENSG00000247199, CATIP, ILF3, ITPA, MRPL9, TAB3, BZW1, CCN1, SLC15A4,
SBNO2, BUD23, GPR176-DT, GSK3B, UQCR11, SACK1D, LOC124901355, NLE1, SEMA4F, ENSG00000274760, ENSG00000186448, ADNP, GPATCH4, PGAM1, MADCAM1, THOC7, RPL11, TUSC2, CCAR1, C16orf95-DT, ENSG00000240477, PARD6G-AS1, TUBB4B, PFN1, SLC15A2,
TRMT61B, CNOT6, NUP43, Z93241.1, TOLLIP-DT, ADSL, MANEAL, KDM7A-DT, YWHAH, ENSG00000225122, SNRPD3, FAM120A, FBXO31, OPA1, RPS17, CNOT6L, COMMD7, TSPAN6, ENSG00000258186, P4HB, C22orf39, LMNB2, TTC1, RABL6, AC100793.2,
MAPK6-DT, ENSG00000280987, ENSG00000237854, RFK, ZFHX2, TNS3, TTC31, TARS3, RNA5SP89, COMT, COA5, COPS7B, ESS2, PPP3CB, UBA1, AGBL4-AS1, PSMB6, CCDC71, RABAC1, SMPD2

Factor: YY2 (YY2 transcription factor)
